Set: Renal hypertension
Species: Homo sapiens
Database: Enrichr library DisGeNET
Set type: genes associated with a disease
Resource: https://www.disgenet.org

Genes (28):
ACE, ACE2, AGT, AGTR1, ANGPT2, CDKN1A, CRP, CYP2J2, EDN1, HMOX1, IL6, KLK1, MMP2, MMP7, MMP9, MYH9, NOS2, NOS3, NPPA, NPPB, PKD2, SERPINC1, TIMP4, TNF, TRPC6,
TRPM6, TRPV1, VPS51
